Organism: Macaca mulatta
Source: Gene Ontology annotations
Aspect: molecular function
Evidence codes: IBA biological aspect of ancestor

Genes annotated directly (1):
- CWF19L1 (CWF19 like cell cycle control factor 1): enables, IBA

GO term: RNA lariat debranching enzyme activator activity
Binds to and increases the activity of an RNA lariat debranching enzyme.
Identifier: GO:0061632
Parent terms: is a ribonuclease activator activity
